lipidosis
Mus musculus (genes given as human orthologs), Harmonizome dataset MPO Gene-Phenotype Associations

abnormal fat metabolism with increased accumulation of specific lipids in tissue (Mammalian Phenotype Ontology, MP_0008570)

Link: http://www.informatics.jax.org/searches/Phat.cgi?id=MP:0008570
Set type: phenotype
Association: gene-phenotype associations from phenotyping studies of knockout mice
Measurement: association by various assays depending on phenotype

Genes (8):
ABCG1 PHYH PEX7 APOC3 CHD2 ACADL NPC1 NPC2
